GO term: positive regulation of peptide hormone secretion
Species: Mus musculus
Database: Gene Ontology annotations
Description: Any process that increases the rate, frequency, or extent of the regulated release of a peptide hormone from secretory granules.
Identifier: GO:0090277
Parent terms: is a positive regulation of peptide secretion; is a positive regulation of hormone secretion; is a regulation of peptide hormone secretion
Regulates: positively regulates peptide hormone secretion
Child terms with annotated genes: positive regulation of insulin secretion (114); positive regulation of corticotropin secretion (10); positive regulation of corticotropin-releasing hormone secretion (4); positive regulation of growth hormone secretion (12); positive regulation of glucagon secretion (3); positive regulation of somatostatin secretion (4); positive regulation of prolactin secretion (3); positive regulation of calcitonin secretion (2); positive regulation of substance P secretion (2); positive regulation of thyroid-stimulating hormone secretion (1)
Aspect: biological process
Evidence codes: IDA direct assay; IEA electronic annotation; ISO sequence orthology; ISS sequence or structural similarity

Genes annotated directly (9):
- Fga (fibrinogen alpha chain): involved in, ISO
- Fgb (fibrinogen beta chain): involved in, IEA; ISO
- Fgg (fibrinogen gamma chain): involved in, ISO
- Grp (gastrin releasing peptide): involved in, ISS
- Hfe (homeostatic iron regulator): involved in, IEA; ISO
- Ildr1 (immunoglobulin-like domain containing receptor 1): acts upstream of or within, IDA (occurs in type I enteroendocrine cell; positively regulates peptide hormone secretion; has input fatty acid anion) PMID:23863714
- Prkd1 (protein kinase D1): involved in, ISO; IEA
- Rasl10b (RAS-like, family 10, member B): involved in, IDA PMID:17984325
- Tfr2 (transferrin receptor 2): involved in, IEA; ISO

Further genes annotated to more specific terms (143):
C1qtnf12, Arrb1, Stx4a, Adcy8, Tunar, Gpr68, Gabbr1, Glul, Nr0b2, Abcg1, Ghrhr, Cacna1c, Neurod1, Slc2a2, Sct, Tcf7l2, Gnas, Psmd9, Atg7, Selenot, Camk2n1, Gprc6a, Dynll1, Cacna1d, Abcc8,
Hnf1a, Irs2, Ecrg4, Trpm5, Nkx6-1, Rfx6, Gja1, Trpa1, Arhgef7, Clcf1, Serp1, Itsn1, Aacs, Nr1h4, Jak2, Lrrc8a, Glp1r, Gpr27, Pfkfb2, Gpld1, Sox4, Cask, Bglap2, C2cd2l, Mpc2,
Cacng4, Osbp, Trpm4, Trpm2, Ncoa6, Pfkfb1, Myrip, Cckar, Agt, Rph3al, Bad, Pla2g6, Sirt3, Ppp3cb, Cckbr, Prkn, Hcfc1, Nmu, Pex5l, Sirt6, Glrx, Sirt1, Efna5, Glud1, Ffar4,
Slc25a12, Pfkm, Baiap3, Mrgpre, Nadk, Casr, Nnat, Drd2, Prkce, Myh9, Lepr, Ghrh, Hif1a, Tnfsf11, Ucn3, Capn10, Crhr2, Aimp1, Gipr, Rac1, Gcg, Ucn, Ffar1, Cacna1e, Rbp4,
Oga, Oxct1, Ghrl, Apln, Blk, Adcyap1, Egfr, Acsl4, Vsnl1, Cd38, Crhr1, Nlgn2, Ppard, Mlxipl, Ptger3, Lrp1, Sybu, Tm7sf3, Mcu, Cacna2d1, Tardbp, Gpr39, Kiss1, Gper1, Pck2,
Gck, Isl1, Irs1, Slc30a8, Camp, Ptger4, Abat, Kif5b, Cartpt, Crh, Rab8b, Pdx1, Gip, Fto, Lif, Trh, Aldoa, Doc2b
